flotillin complex (GO:0016600)
Rattus norvegicus, miEAA, GO Annotations indirect mature

microRNAs (1):
rno-miR-200a-3p
